# negative regulation of myeloid leukocyte differentiation

Organism: Homo sapiens
Source: Harmonizome dataset GO Biological Process Annotations 2025
Set type: biological process
Association: gene-biological process associations from curated gene annotations
Measurement: association by literature curation

Any process that stops, prevents, or reduces the frequency, rate, or extent of myeloid leukocyte differentiation. (Gene Ontology, GO_0002762)

Genes (36):
CALCA, TNFAIP6, MAFB, IL4, CDK6, C1QC, RARA, TLR3, CCL3, INHA, TNFRSF11B, APCS, MYC, TCTA, INHBA, LRRC17, LILRA6, RUNX1, CEACAM1, PRDM16, HOXA7, FBN1, ZNF675, GPR137, ZFPM1,
TMEM178A, CARTPT, QKI, PTPN2, ERFE, GPR137B, FSTL3, LILRB4, GPR55, TLR4, ADIPOQ

Link: http://amigo.geneontology.org/amigo/term/GO:0002762
